# TM31 CENTRAL NERVOUS SYSTEM

Organism: Homo sapiens
Source: Enrichr library Cancer Cell Line Encyclopedia
Set type: genes highly expressed in a cancer cell line relative to other lines
Resource: https://portals.broadinstitute.org/ccle/home

Genes (171):
ABCB4, ACTG2, ACVR2A, ADGRL3, ADO, ADRA2A, AKNAD1, ANKS1B, AQP11, ARHGEF4, ARID5B, ARMH4, ATP1A1-AS1, ATP1A2, BACE1, C12orf42, C15orf62, C5orf46, C6orf15, C7orf57, CAPN9, CCDC102B, CCDC149, CCNB3, CERT1,
CHST7, CHST8, CMYA5, CNIH3, CNR1, CNTN1, COL11A1, COL17A1, COL22A1, COL4A6, CPA6, CPNE4, CRYBA1, CSDC2, CYTL1, DDIT4L, DDX10, DMRT1, DRP2, EBF4, EGF, EGR2, ELFN2, ELMOD1, ELSPBP1,
EN1, EN2, FAM131B, FIBIN, FLG, FOXN3, FRMD5, FRMPD4, GLRB, GPM6B, GRIA1, GRIA3, GRIK4, GTF2F2, HTR7, HYAL1, IFFO2, IGF1R, ILDR2, ITGA7, KCNIP1, KCNIP4, KCNJ6, KCTD4, KIRREL3,
KLHDC8A, LCA5, LEMD2, LGI1, LIMS1, LINC00052, LOC100129034, LOC100192378, LOC100506047, LOC100506059, LOC100507466, LOC100507534, LOC154092, LOC255130, LOC284576, LOC401588, LOC645431, LOC646268, LOC729970, LRRC2, MAML2, MBD2, MED12L, MFSD2A, MOV10L1,
MSL3, MYOZ2, NENF, NES, NOX4, NR1H4, NRBF2, NTRK2, NTRK3, ODZ3, OTOGL, PARG, PCDH17, PDPN, PDZRN4, PHEX, PIPOX, PLEKHG1, PLN, POU3F2, PRKAB2, PRSS12, PRSS35, PTHLH, PTPRB,
RASL11A, RCAN2, RHOJ, RND2, RNF214, RNF217, RORB, RTL9, SC5D, SDK1, SHC4, SLAIN2, SLC22A1, SLC25A18, SLC2A13, SLC44A5, SLC9B1, SLCO2A1, SLCO5A1, SLITRK2, SORBS2, SOX3, SPATA4, ST8SIA2, STPG1,
SUSD5, SYNJ2, SYNPO2L, SYT12, SYTL5, TAFA1, TMEM108, TMEM178A, TMEM86A, TP53I11, TSPAN16, TTBK2, TTC39B, VAT1L, VPS8, VXN, WSCD1, WT1-AS, ZNF365, ZNF436, ZNF536
